Set: CENTRAL NERVOUS SYSTEM CANCER
Species: Homo sapiens
Database: Enrichr library Jensen DISEASES Experimental 2025
Set type: genes associated with a disease
Resource: http://diseases.jensenlab.org/

Genes (128):
- ACTRT3 (actin related protein T3)
- AKAP6 (A-kinase anchoring protein 6)
- AKT3 (AKT serine/threonine kinase 3)
- ANKLE2 (ankyrin repeat and LEM domain containing 2)
- ARCN1 (archain 1 coat protein complex I subunit delta)
- ARFRP1 (ARF related protein 1)
- ATG4B (autophagy related 4B cysteine peptidase)
- ATP1B2 (ATPase Na+/K+ transporting subunit beta 2)
- BAIAP2L2 (BAR/IMD domain containing adaptor protein 2 like 2)
- C12orf71 (chromosome 12 open reading frame 71)
- C2orf80 (chromosome 2 open reading frame 80)
- CACHD1 (cache domain containing 1)
- CD68 (CD68 molecule)
- CDKN2A (cyclin dependent kinase inhibitor 2A)
- CDKN2B (cyclin dependent kinase inhibitor 2B)
- CHFR (checkpoint with forkhead and ring finger domains)
- CHRNB1 (cholinergic receptor nicotinic beta 1 subunit)
- CLPTM1L (CLPTM1 like)
- CNEP1R1 (CTD nuclear envelope phosphatase 1 regulatory subunit 1)
- CRYGA (crystallin gamma A)
- CRYGB (crystallin gamma B)
- CRYGC (crystallin gamma C)
- CRYGD (crystallin gamma D)
- D2HGDH (D-2-hydroxyglutarate dehydrogenase)
- DMRTA1 (DMRT like family A1)
- DNAH2 (dynein axonemal heavy chain 2)
- DTYMK (deoxythymidylate kinase)
- EFNB3 (ephrin B3)
- EGFR (epidermal growth factor receptor)
- EIF4A1 (eukaryotic translation initiation factor 4A1)
- ETFA (electron transfer flavoprotein subunit alpha)
- FAM181B (family with sequence similarity 181 member B)
- FAM20C (FAM20C golgi associated secretory pathway kinase)
- FGF11 (fibroblast growth factor 11)
- FXR2 (FMR1 autosomal homolog 2)
- GAL3ST2 (galactose-3-O-sulfotransferase 2)
- GMEB2 (glucocorticoid modulatory element binding protein 2)
- GOLGA3 (golgin A3)
- GSDMC (gasdermin C)
- HBA2 (hemoglobin subunit alpha 2)
- HBM (hemoglobin subunit mu)
- HBZ (hemoglobin subunit zeta)
- HEATR3 (HEAT repeat containing 3)
- HELZ2 (helicase with zinc finger 2)
- HTR3A (5-hydroxytryptamine receptor 3A)
- IDH1 (isocitrate dehydrogenase (NADP(+)) 1)
- IFT46 (intraflagellar transport 46)
- ING5 (inhibitor of growth family member 5)
- ISL2 (ISL LIM homeobox 2)
- JAK1 (Janus kinase 1)
- KMT2A (lysine methyltransferase 2A)
- LIME1 (Lck interacting transmembrane adaptor 1)
- LMF1 (lipase maturation factor 1)
- LRIG1 (leucine rich repeats and immunoglobulin like domains 1)
- LRRC31 (leucine rich repeat containing 31)
- LRRC34 (leucine rich repeat containing 34)
- LRRIQ4 (leucine rich repeats and IQ motif containing 4)
- LRRN2 (leucine rich repeat neuronal 2)
- MAML2 (mastermind like transcriptional coactivator 2)
- MDM4 (MDM4 regulator of p53)
- MPDU1 (mannose-P-dolichol utilization defect 1)
- MPG (N-methylpurine DNA glycosylase)
- MTAP (methylthioadenosine phosphorylase)
- MTMR2 (myotubularin related protein 2)
- MYNN (myoneurin)
- NEU4 (neuraminidase 4)
- NLGN2 (neuroligin 2)
- NNMT (nicotinamide N-methyltransferase)
- NPAS3 (neuronal PAS domain protein 3)
- NPRL3 (NPR3 like, GATOR1 complex subunit)
- PDCD1 (programmed cell death 1)
- PGAM5 (PGAM family member 5, mitochondrial serine/threonine protein phosphatase)
- PHLDB1 (pleckstrin homology like domain family B member 1)
- PICK1 (protein interacting with PRKCA 1)
- PIK3C2B (phosphatidylinositol-4-phosphate 3-kinase catalytic subunit type 2 beta)
- PIKFYVE (phosphoinositide kinase, FYVE-type zinc finger containing)
- PLA2G6 (phospholipase A2 group VI)
- POLR2A (RNA polymerase II subunit A)
- POLR2F (RNA polymerase II, I and III subunit F)
- POLR3B (RNA polymerase III subunit B)
- POLR3K (RNA polymerase III subunit K)
- PXMP2 (peroxisomal membrane protein 2)
- RAVER2 (ribonucleoprotein, PTB binding 2)
- RFX4 (regulatory factor X4)
- RHBDF1 (rhomboid 5 homolog 1)
- RTEL1 (regulator of telomere elongation helicase 1)
- SAMD7 (sterile alpha motif domain containing 7)
- SAT2 (spermidine/spermine N1-acetyltransferase family member 2)
- SCAPER (S-phase cyclin A associated protein in the ER)
- SEC61G (SEC61 translocon subunit gamma)
- SENP3 (SUMO specific peptidase 3)
- SH3PXD2A (SH3 and PX domains 2A)
- SHBG (sex hormone binding globulin)
- SLC16A8 (solute carrier family 16 member 8)
- SLC25A26 (solute carrier family 25 member 26)
- SLC2A4RG (SLC2A4 regulator)
- SLC35G6 (solute carrier family 35 member G6)
- SLC6A18 (solute carrier family 6 member 18)
- SLC6A19 (solute carrier family 6 member 19)
- SLK (STE20 like kinase)
- SNRNP25 (small nuclear ribonucleoprotein U11/U12 subunit 25)
- SOX10 (SRY-box transcription factor 10)
- SOX15 (SRY-box transcription factor 15)
- SOX8 (SRY-box transcription factor 8)
- SPEM1 (spermatid maturation 1)
- SPEM2 (SPEM family member 2)
- SPEM3 (SPEM family member 3)
- STK38L (serine/threonine kinase 38 like)
- STMN3 (stathmin 3)
- STN1 (STN1 subunit of CST complex)
- TCP11L2 (t-complex 11 like 2)
- TENT4B (terminal nucleotidyltransferase 4B)
- TERT (telomerase reverse transcriptase)
- TMEM102 (transmembrane protein 102)
- TMEM25 (transmembrane protein 25)
- TMEM266 (transmembrane protein 266)
- TNFRSF6B (TNF receptor superfamily member 6b)
- TNFSF12 (TNF superfamily member 12)
- TNFSF13 (TNF superfamily member 13)
- TP53 (tumor protein p53)
- TREH (trehalase)
- TTC36 (tetratricopeptide repeat domain 36)
- VTI1A (vesicle transport through interaction with t-SNAREs 1A)
- WRAP53 (WD repeat containing antisense to TP53)
- ZBTB16 (zinc finger and BTB domain containing 16)
- ZBTB4 (zinc finger and BTB domain containing 4)
- ZBTB46 (zinc finger and BTB domain containing 46)
- ZGPAT (zinc finger CCCH-type and G-patch domain containing)
